# mitochondrial DNA depletion syndrome 12a

Organism: Xenopus tropicalis
Source: Alliance of Genome Resources disease annotations
Evidence codes: IEA electronic annotation

A mitochondrial DNA depletion syndrome that is characterized by severe hypotonia due to mitochondrial dysfunction apparent at birth and has material basis in autosomal dominant inheritance of heterozygous mutation in the solute carrier family 25 member 4 gene on chromosome 4q35.

Associated genes (1):
- slc25a4 (solute carrier family 25 member 4): implicated via orthology, IEA based on SLC25A4 (Hsa)

Identifier: DOID:0080130
Synonyms: autosomal dominant mitochondrial DNA depletion syndrome-12A; mitochondrial DNA depletion syndrome 12 (cardiomyopathic type); mitochondrial DNA depletion syndrome 12A (cardiomyopathic type) AD; mitochondrial DNA depletion syndrome 12A (cardiomyopathic type), autosomal dominant; MTDPS12A
Parent terms: is a cardiomyopathy; is a autosomal dominant disease; is a mitochondrial DNA depletion syndrome; is a mitochondrial myopathy
